Organism: Homo sapiens
Source: Enrichr library Rummagene kinases
Set type: gene sets mined from supplementary tables of open-access papers
Resource: https://rummagene.com/

Genes (64):
AKT1, ATM, CREBBP, CYBA, FNBP1, FOS, IFNGR1, IFNGR2, IKBKG, IRF1, IRF8, JAK1, JUN, LYZ, MAP2K1, MAP2K4, MAP3K11, MAP3K3, MAPK1, MAPK3, MAPK8, MAPK9, NCF1, NCF1B, NCF1C,
NCF4, NFKBIA, PCYOX1, PIK3CB, PIK3CD, PIK3CG, PIK3R2, PIK3R4, PLCG2, PPP1CA, PPP1R10, PPP1R11, PPP1R14B, PPP1R3D, PPP2CA, PPP2R1A, PPP2R2A, PPP2R2B, PPP2R3A, PPP2R3B, PPP2R5B, PPP2R5D, PRKCB, PRKCD, PRKCZ,
PTPA, PTPN6, RAP1A, RELA, RHOC, RHOT1, RHOT2, S100A8, SIRPA, SPI1, TLR4, TNF, TNFRSF1A, TYK2

Gene set: PMC4608219-12920 2015 141 MOESM2 ESM.xlsx-Supp13 Production Of NO And ROS-Production Of Nitric Oxide And Reactive Oxygen Species In Macrophages 8 ROS1
Study: PMC4608219
